Set: RNA phosphodiester bond hydrolysis, endonucleolytic (GO:0090502)
Species: Caenorhabditis elegans
Database: WormEnrichr library Coexpression Predicted GO Biological Process 2018
Set type: genes predicted for the term from their co-expression with genes already linked to it

Genes (58):
- apc-1 (Anaphase-promoting complex subunit 1)
- ari-1.4 (Ariadne domain-containing protein;RBR-type E3 ubiquitin transferase)
- asfl-1 (putative histone chaperone asf-1-like protein)
- C17G10.1 (uS12 prolyl 3-hydroxylase)
- cas-2 (C-CAP/cofactor C-like domain-containing protein)
- cep-1 (Transcription factor cep-1)
- cku-70 (Ku domain-containing protein)
- coh-3 (Rad21/Rec8-like protein C-terminal eukaryotic domain-containing protein)
- coh-4 (Rad21/Rec8-like protein C-terminal eukaryotic domain-containing protein)
- com-1 (DNA endonuclease activator Ctp1 C-terminal domain-containing protein)
- cyn-9 (Peptidyl-prolyl cis-trans isomerase 9)
- dna-2 (DNA replication ATP-dependent helicase/nuclease DNA2)
- drh-3 (Helicase ATP-binding domain-containing protein)
- eri-1 (3'-5' exonuclease eri-1)
- eri-5 (Protein kinase domain-containing protein;Tudor domain-containing protein)
- exo-3 (DNA-(apurinic or apyrimidinic site) endonuclease;exodeoxyribonuclease III)
- F44B9.8 (putative replication factor C subunit 5)
- F52C6.3 (Ubiquitin-like domain-containing protein)
- F56D2.2 (RBR-type E3 ubiquitin transferase)
- fem-3 (Sex-determination protein fem-3)
- got-2.1 (Aspartate aminotransferase)
- him-17 (High Incidence of Males (increased X chromosome loss))
- him-3 (HORMA domain-containing protein)
- hira-1 (Protein HIRA;Protein HIRA-like C-terminal domain-containing protein)
- hop-1 (Presenilin hop-1)
- htp-3 (HORMA domain-containing protein)
- ima-1 (Importin subunit alpha-1)
- immt-2 (MICOS complex subunit MIC60-2)
- mans-4 (alpha-1,2-Mannosidase)
- mcm-10 (Protein MCM10 homolog)
- mre-11 (Double-strand break repair protein mre-11)
- msh-2 (DNA mismatch repair proteins mutS family domain-containing protein)
- msh-5 (MutS protein homolog 5)
- msh-6 (DNA mismatch repair protein)
- mut-14 (RNA helicase)
- mut-7 (Exonuclease mut-7)
- nos-1 (Nanos-type domain-containing protein)
- nrde-1 (Dynein regulatory complex subunit 7;SWIM-type domain-containing protein)
- parn-1 (3'-5' exoribonuclease parn-1)
- pash-1 (DRBM domain-containing protein)
- pold-1 (DNA polymerase delta catalytic subunit)
- polh-1 (DNA polymerase eta)
- polq-1 (DNA polymerase theta)
- psf-1 (putative DNA replication complex GINS protein PSF1)
- rad-50 (DNA repair protein rad-50;Zinc-hook domain-containing protein)
- rod-1 (Kinetochore-associated protein rod-1)
- rtel-1 (Regulator of telomere elongation helicase 1 homolog)
- slx-1 (Structure-specific endonuclease subunit SLX1 homolog)
- smgl-2 (ATP-dependent RNA helicase DHX34)
- snpc-1.2 (SNAPc (Small Nuclear RNA Activating Complex) homolog)
- spd-5 (Spindle-defective protein 5)
- such-1 (Suppressor of spindle checkpoint defect 1)
- sun-1 (Sun domain-containing protein 1)
- swah-1 (ANK_REP_REGION domain-containing protein)
- tim-1 (Protein timeless homolog)
- tpp-2 (Tripeptidyl-peptidase 2)
- Y49F6B.9 (RBR-type E3 ubiquitin transferase)
- ZK973.1 (S1 motif domain-containing protein)
